GO term: AP-1 adaptor complex binding
Species: Rattus norvegicus
Database: Gene Ontology annotations
Description: Binding to an AP-1 adaptor complex. The AP-1 adaptor complex is a heterotetrameric AP-type membrane coat adaptor complex that consists of beta1, gamma, mu1 and sigma1 subunits and links clathrin to the membrane surface of a vesicle. In at least humans, the AP-1 complex can be heterogeneric due to the existence of multiple subunit isoforms encoded by different genes (gamma1 and gamma2, mu1A and mu1B, and sigma1A, sigma1B and sigma1C).
Identifier: GO:0035650
Parent terms: is a protein-containing complex binding
Aspect: molecular function
Evidence codes: IBA biological aspect of ancestor; IDA direct assay; IEA electronic annotation; ISO sequence orthology; ISS sequence or structural similarity

Genes annotated directly (7):
- Ap1ar (adaptor-related protein complex 1 associated regulatory protein): enables, IEA; IBA; ISO
- Clhc1 (clathrin heavy chain linker domain containing 1): enables, ISO
- Clta (clathrin, light chain A): enables, ISO
- Arpc2 (actin related protein 2/3 complex, subunit 2): enables, IDA PMID:22689987
- Ldlrap1 (low density lipoprotein receptor adaptor protein 1): enables, ISO
- Rab38 (RAB38, member RAS oncogene family): enables, IEA; ISO
- Sidt2 (SID1 transmembrane family, member 2): enables, ISS; ISO
